Organism: Homo sapiens
Source: GTRD 20.06 (part 2 of 2)
Method: at least one ChIP-seq meta-cluster of the factor in the promoter, -1000 to +100 bp from the transcription start site

Bound genes, continued:
KAT6B, KAT7, KAT8, KATNA1, KATNAL1, KATNAL2, KAZALD1, KAZALD1-DT, KBTBD2, KBTBD3, KBTBD4, KBTBD6, KBTBD6-DT, KBTBD7, KCMF1, KCNAB2, KCNC3, KCNIP2, KCNK10, KCNN2, KCNN4, KCNQ1OT1, KCTD15, KCTD2, KCTD20,
KCTD5, KCTD9, KDELR1, KDM1B, KDM2A, KDM2B, KDM3A, KDM4A, KDM4C, KDM4D, KDM5A, KDM5C, KDM6A, KDM7A, KDSR-DT, KEAP1, KHDC4, KHDRBS1, KHK, KHSRP, KIAA0319L, KIAA0753, KIAA0825, KIAA0930, KIAA1328,
KIAA1586, KIF11, KIF18A, KIF20A, KIF21B, KIF2A, KIFBP, KIN, KLC4, KLF10, KLF13, KLF16, KLF2-DT, KLF4, KLF6, KLF7, KLHDC1, KLHDC2, KLHDC3, KLHDC4, KLHL2, KLHL20, KLHL24, KLHL28, KLLN,
KLRG1, KMT2A, KMT2C, KMT2D, KMT2E, KMT5A, KMT5B, KNL1, KNTC1, KPNA1, KPNA2, KPNA3, KPNA5, KPNB1, KPNB1-DT, KRABD2, KRIT1, KRR1, KRT18P31, KRT8P12, KRTCAP2, KTN1, KTN1-AS1, KXD1, KYAT1,
KYAT3, LACTB, LAIR1, LAMP5-AS1, LAMTOR2, LAMTOR5, LAMTOR5-AS1, LARP7, LASP1, LATS1, LBHD1, LBR, LCMT1, LCOR, LCORL, LCP1, LDAH, LDB1, LDHA, LDLR, LEMD3, LENG1, LENG8, LENG8-AS1, LENG9,
LEO1, LEPROTL1, LETM2, LFNG, LGALS1, LGALS2, LGALS3BP, LGR4-AS1, LHB, LIAS, LIG1, LIG4, LIMD2, LIME1, LIN54, LIN9, LINC00240, LINC00327, LINC00339, LINC00629, LINC00662, LINC00863, LINC00869, LINC00886, LINC00908,
LINC00910, LINC01089, LINC01132, LINC01140, LINC01145, LINC01348, LINC01409, LINC01465, LINC01607, LINC01635, LINC01637, LINC01664, LINC01686, LINC01962, LINC02028, LINC02201, LINC02288, LINC02366, LINC02453, LINC02569, LINC02593, LINC02709, LINC02846, LINC02863, LINC02870,
LINC02908, LINC02980, LINC02985, LINC03053, LINC03143, LITAF, LMBR1, LMF2, LMNA, LMNB1, LMNB1-DT, LMNTD2, LMO2, LMO4, LMO7, LMO7-AS1, LNCATV, LOC100288637, LOC100289230, LOC100419073, LOC100422399, LOC100505942, LOC100506235, LOC100652758, LOC100996660,
LOC101926907, LOC101927687, LOC101927702, LOC101928053, LOC101929270, LOC101929609, LOC102723701, LOC102724511, LOC105274304, LOC105369728, LOC105370103, LOC105370947, LOC105371062, LOC105372295, LOC105372430, LOC105372705, LOC105374796, LOC105376805, LOC105376892, LOC107984643, LOC107985020, LOC115308161, LOC122526780, LOC124900306, LOC124900339,
LOC124901355, LOC124901405, LOC124902827, LOC124903031, LOC124903667, LOC124903670, LOC124903852, LOC124904411, LOC124904544, LOC124904695, LOC124904890, LOC124905134, LOC124907725, LOC127814295, LOC645967, LOC730098, LOC730668, LOH12CR2, LONP1, LONP2, LONRF1, LPAR2, LPCAT1, LPGAT1, LPGAT1-AS1,
LPIN2, LRCH1, LRCH4, LRFN4, LRIG2, LRIG2-DT, LRP10, LRP2BP, LRP3, LRP5L, LRP6, LRP8, LRR1, LRRC14, LRRC20, LRRC23, LRRC27, LRRC37A3, LRRC37A5P, LRRC40, LRRC41, LRRC51, LRRC57, LRRC59, LRRC63,
LRRC8A, LRRC8C, LRRC8C-DT, LRRC8D, LRRFIP1, LRRFIP2, LRRK1, LRSAM1, LRWD1, LSM1, LSM14A, LSM14B, LSM2, LSM3, LSM4, LSM5, LSM7, LSM8, LST1, LTAP1, LTBP4, LTN1, LUC7L, LUC7L2, LUC7L3,
LUZP1, LYL1, LYPD6B, LYPLA2, LYRM1, LYRM4, LYRM7, LYSMD1, LYSMD3, LYST, LYST-AS1, LZTS2, M6PR, MACROH2A1, MAD1L1, MAD2L1BP, MAD2L2, MADCAM1, MADD, MAEL, MAF1, MAFG, MAFG-AS1, MAGEF1, MAIP1,
MALAT1, MALT1, MAML1, MAN1B1, MAN2B1, MANBAL, MANEA, MANF, MAP1LC3B, MAP1LC3B2, MAP1S, MAP2K2, MAP2K5, MAP2K5-DT, MAP3K1, MAP3K11, MAP3K12, MAP3K14, MAP3K3, MAP3K4, MAP3K5, MAP3K6, MAP3K7, MAP3K7CL, MAP4K1,
MAP4K3, MAP4K3-DT, MAP4K4, MAP4K5, MAP7D1, MAPK10, MAPK14, MAPK6, MAPK6-DT, MAPK7, MAPK8, MAPK8IP3, MAPKAPK2, MAPKAPK3, MAPKAPK5, MAPKAPK5-AS1, MAPRE2, MARCHF6, MARCHF6-DT, MARF1, MARK2, MARS1, MARVELD1, MASCRNA, MASTL,
MAT2A, MAT2B, MATCAP2, MATK, MATR3, MAU2, MAZ, MBD1, MBD3, MBD5, MBD6, MBLAC2, MBNL1, MBNL1-AS1, MBOAT7, MBP, MBTD1, MCCC1, MCCC2, MCCD1, MCEMP1, MCFD2, MCL1, MCM2, MCM3AP,
MCM4, MCM8, MCM8-AS1, MCM9, MCMBP, MCOLN1, MCRIP2, MCRS1, MCTS1, MCTS2, MCU, MCUR1, MDC1, MDH1, MDH2, MDK, MDM2, MDP1, ME2, MEA1, MEAF6, MED1, MED11, MED13, MED13L,
MED15, MED17, MED18, MED19, MED20, MED22, MED26, MED29, MED30, MED31, MEF2A, MEF2C, MEF2C-AS1, MEF2D, MEIS1, MEIS1-AS2, MEIS2, MEMO1, MEPCE, METAP1, METAP2, Metazoa_SRP, METRN, METRNL, METTL1,
METTL15, METTL17, METTL21A, METTL23, METTL25, METTL25B, METTL26, METTL2B, METTL8, MFN1, MFN2, MFNG, MFSD1, MFSD11, MFSD12, MFSD8, MGAT1, MGAT2, MGAT4B, MGAT5, MGME1, MGRN1, MGST2, MIA2, MIA2-AS1,
MIA3, MIB2, MICAL1, MICAL3, MICB, MICOS10-DT, MICOS13, MICU2, MID1IP1, MIDN, MIEF1, MIER1, MIF4GD, MIF4GD-DT, MIIP, MILIP, MINCR, MINDY2, MINDY2-DT, MIR1238, MIR124-1HG, MIR1284, MIR1302-3, MIR142HG, MIR146B,
MIR1538, MIR16-2, MIR17HG, MIR191, MIR194-2HG, MIR1976, MIR200CHG, MIR2113HG, MIR22HG, MIR23A, MIR26B, MIR27A, MIR3124, MIR3143, MIR3153, MIR3178, MIR3180-5, MIR3181, MIR3187, MIR3188, MIR3190, MIR3199-2, MIR320A, MIR3613, MIR3651,
MIR3661, MIR3678, MIR378D2HG, MIR3913-1, MIR425, MIR4434, MIR4449, MIR4453HG, MIR4466, MIR4470, MIR4479, MIR4482, MIR4512, MIR4515, MIR4522, MIR4638, MIR4665, MIR4674, MIR4710, MIR4727, MIR4734, MIR4746, MIR4749, MIR4754, MIR4757,
MIR4999, MIR5087, MIR5684, MIR5695, MIR616, MIR638, MIR6515, MIR6720, MIR6777, MIR6813, MIR6821, MIR7111, MIR760, MIR933, MIR99AHG, MIRLET7I, MIS12, MITD1, MKI67, MKKS, MKNK2, MLC1, MLH1, MLKL, MLLT6,
MLST8, MLX, MLXIP, MMP14, MMP24OS, MMS19, MMS22L, MNAT1, MND1, MNT, MOB1A, MOB3A, MOB4, MOCS3, MOGS, MON1B, MON2, MORC3, MORF4L1, MORF4L2, MOSPD2, MPC2, MPDU1-AS1, MPHOSPH8, MPPE1,
MPV17, MRFAP1L1, MRI1, MRM1, MRM2, MROH1, MROH6, MROH8, MRPL12, MRPL15, MRPL16, MRPL17, MRPL18, MRPL2, MRPL20, MRPL20-AS1, MRPL24, MRPL27, MRPL3, MRPL33, MRPL34, MRPL36, MRPL40, MRPL43, MRPL46,
MRPL47, MRPL49, MRPL50, MRPL51, MRPL52, MRPL53, MRPL54, MRPL55, MRPS11, MRPS12, MRPS18B, MRPS25, MRPS26, MRPS27, MRPS34, MRPS35, MRPS5, MRRF, MRTFA, MSH3, MSH4, MSH5, MSH5-SAPCD1, MSH6, MSI2,
MSL1, MSL2, MSLNL, MST1, MT-ATP6, MT-ATP8, MT-CO1, MT-CO3, MT-CYB, MT-ND6, MT-RNR1, MT-TE, MT-TF, MT-TK, MT-TQ, MT-TS1, MT-TT, MT-TW, MTA1, MTA1-DT, MTA2, MTCH1, MTCO3P12, MTDH, MTERF3,
MTF1, MTF2, MTG2, MTHFD1L, MTIF2, MTMR10, MTMR12, MTMR14, MTMR4, MTNAP1, MTND5P11, MTO1, MTOR, MTRF1L, MTRFR, MTSS2, MTTP, MTUS1, MTUS1-DT, MTX1, MUC1, MUS81, MXD3, MXI1, MYADM,
MYB, MYBBP1A, MYC, MYCBP2, MYCBP2-AS1, MYDGF, MYG1, MYL11, MYL12-AS1, MYL12A, MYL12B, MYL5, MYL6, MYL6B-AS1, MYNN, MYO15B, MYO18A, MYO19, MYO1C, MYO1G, MYO6, MYO9A, MYO9B, MYPOP, MZF1,
MZT1, MZT2B, N4BP2, N4BP2L1, N4BP2L2, NAA15, NAA25, NAA30, NAA35, NAA38, NAA50, NAA60, NAA80, NAB2, NABP1, NABP2, NACA, NACC2, NADK, NADK2, NAGK, NAGLU, NAIF1, NALT1, NAMPT,
NAMPT-AS1, NANOS1, NANS, NAP1L1, NARF, NARF-AS2, NARS1, NASP, NAT10, NAXD, NAXE, NBEAL2, NBPF1, NBPF12, NBR2, NCAPD2, NCAPG2, NCBP1, NCBP2, NCBP2AS2, NCDN, NCK1-DT, NCK2, NCKAP1L, NCLN,
NCOA2, NCOA7, NCOR1, NCOR2, NCSTN, NDE1, NDEL1, NDFIP2, NDFIP2-AS1, NDRG2, NDRG3, NDST1, NDST2, NDUFA11, NDUFA2, NDUFA3, NDUFA7, NDUFAF3, NDUFAF4, NDUFAF5, NDUFAF6, NDUFAF7, NDUFB1, NDUFB11, NDUFB3,
NDUFB5, NDUFB7, NDUFC1, NDUFS1, NDUFS2, NDUFS3, NDUFS5P6, NDUFS6, NDUFS7, NDUFV2, NDUFV3, NEAT1, NECAB3, NECTIN2, NEDD4, NEDD8, NEDD8-MDP1, NEGR1, NEIL1, NEK8, NELFCD, NELFE, NEMF, NEMP1, NEMP2,
NEMP2-DT, NEU1, NEURL2, NFAT5, NFATC1, NFATC3, NFE2, NFE2L1, NFE2L1-DT, NFE2L2, NFE2L3, NFIC, NFKB1, NFKBIA, NFKBIB, NFKBID, NFKBIE, NFKBIL1, NFX1, NFXL1, NFYA, NFYC, NGLY1, NHP2, NIBAN3,
NIF3L1, NIFK, NIFK-AS1, NIN, NINJ1, NINJ2-AS1, NIP7, NIPBL, NIT1, NKAIN4, NKILA, NKIRAS1, NKIRAS2, NKX6-2, NLRP3, NME1, NME1-NME2, NME2, NME3, NME4, NME6, NMRK1, NMT1, NNMT, NNT,
NOA1, NOB1, NOC2L, NOC3L, NOC4L, NOD1, NOL11, NOL6, NOL8, NOL9, NONO, NOP10, NOP16, NOP2, NOP56, NOP58, NOSIP, NOTCH1, NOXO1, NPAS3, NPAT, NPEPPS, NPLOC4, NPM1, NPM3,
NPPA-AS1, NPRL3, NPW, NQO1, NQO1-DT, NR1D1, NR1D2, NR2C2, NR2C2AP, NR2F1, NR2F1-AS1, NR2F6, NR3C1, NR4A2, NRARP, NRAV, NRBF2, NRBP1, NRBP2, NRDC, NREP, NRF1, NRIP1, NRL, NRROS,
NRSN2-AS1, NSA2, NSD1, NSD2, NSD3, NSL1, NSMAF, NSMCE2, NSRP1, NSUN2, NSUN4, NSUN6, NT5C2, NT5DC3, NTAN1, NTMT1, NTN3, NUAK1, NUBP1, NUBP2, NUCLEOLIN, NUDC, NUDCD1, NUDCD2, NUDT1,
NUDT15, NUDT16L1, NUDT21, NUDT22, NUDT4, NUDT5, NUDT6, NUDT9, NUF2, NUFIP1, NUMBL, NUP153, NUP155, NUP188, NUP205, NUP214, NUP37, NUP43, NUP50, NUP50-DT, NUP54, NUP58, NUP62, NUP85, NUP88,
NUP98, NUTF2, NUTM1, NUTM2A-AS1, NUTM2B-AS1, NVL, NXF1, NXT1, OAF, OARD1, OAZ1, OCIAD1, ODAD1, ODC1, ODF2L, OGA, OGFOD1, OGFOD2, OGT, OIP5, OLIG1, OLIG2, OLMALINC, ONECUT2, OR1X1P,
ORC1, ORC2, ORC4, ORC5, ORMDL2, OSBPL5, OSBPL8, OSCAR, OSGEP, OSM, OSTF1, OSTM1, OTUD4, OTUD5, OTUD6B, OTUD6B-AS1, OTULINL, OTX1, OXA1L, OXA1L-DT, OXSM, P2RX1, P2RX4, P2RY11, P2RY2,
P2RY8, P3H1, P3H4, P4HB, PA2G4, PAAF1, PABIR1, PABPC1, PABPC1L, PABPC4, PABPN1, PAFAH2, PAGR1, PAICS, PAIP1, PAIP2, PAK1, PAK1IP1, PALB2, PALS2, PAM16, PAN2, PAN3, PANK1, PANK1-AS1,
PANK2, PANK3, PANO1, PAPOLA, PAQR4, PAQR8, PARAIL, PARD6B, PARG, PARK7, PARL, PARN, PARP1, PARP6, PARP8, PARPBP, PARS2, PARVG, PATL1-DT, PATL2, PATZ1, PAWR, PAXBP1, PAXBP1-AS1, PBLD,
PBRM1, PBX2, PBX3, PC, PCBD2, PCBP1, PCBP1-AS1, PCBP2, PCBP3, PCBP4, PCCB, PCDH9, PCDHGC3, PCGF6, PCIF1, PCLAF, PCM1, PCMT1, PCMTD1, PCNP, PCNT, PCNX3, PCSK4, PCSK5, PCYT1A,
PCYT2, PDAP1, PDCD10, PDCD11, PDCD2, PDCD4, PDCD6, PDCD6IP, PDCD6IPP2, PDCL, PDE3A, PDE3B, PDE4A, PDE4D, PDE4D-AS1, PDGFA, PDGFA-DT, PDIA4, PDIK1L, PDLIM7, PDP1, PDPK1, PDS5A, PDS5B, PDSS2,
PDXP, PDXP-DT, PDZD7, PEAK1, PEDS1, PEDS1-UBE2V1, PELI2, PEMT, PER2, PES1, PET100, PEX1, PEX13, PEX14, PEX3, PEX39, PEX5L, PEX6, PFAS, PFDN1, PFDN5, PFDN6, PFKFB4, PFKP, PFN1,
PGAM1, PGAP2, PGBD5, PGGHG, PGGT1B, PGLS, PGLS-DT, PGM2, PGM5P3-AS1, PGP, PGPEP1, PGRMC2, PHACTR4, PHB2, PHC3, PHF1, PHF10, PHF11, PHF12, PHF13, PHF19, PHF2, PHF20, PHF21A, PHF23,
PHF3, PHF5A, PHF7, PHIP, PHLDA1, PHLDA3, PHOSPHO2, PHPT1, PI4KB, PIAS2, PIAS4, PIBF1, PIDD1, PIERCE2, PIGB, PIGBOS1, PIGL, PIGN, PIGP, PIGV, PIGW, PIGX, PIGZ, PIH1D1, PIK3AP1,
PIK3CA, PIK3CA-DT, PIK3CG, PIK3IP1, PIK3R2, PIKFYVE, PIM1, PIN1, PIN1-DT, PINX1, PIP4K2B, PIP4P1, PIP4P2, PIP5KL1, PIPOX, PITHD1, PITPNB, PITPNC1, PITPNM1, PIWIL4, PKD1, PKD1P6, PKM, PKMYT1, PKN2,
PLA2G15, PLAC8, PLAG1, PLAGL1, PLAU, PLAUR, PLCB2, PLCXD1, PLEC, PLEKHA8, PLEKHB2, PLEKHF2, PLEKHG2, PLEKHJ1, PLEKHO1, PLIN3, PLK1, PLK4, PLOD1, PLOD3, PLPP5, PLPPR2, PLPPR3, PLSCR1, PLSCR3,
PLXDC1, PLXDC2, PLXNB2, PLXNB3, PLXNC1, PLXND1, PM20D2, PMEL, PMEPA1, PMF1, PMM1, PMPCA, PMS2, PMS2P3, PMS2P4, PMS2P7, PNISR, PNKD, PNKP, PNN, PNN-AS1, PNO1, PNP, PNPLA6, PNRC1,
PNRC1-DT, PNRC2, POFUT1, POFUT3, POFUT4, POGK, POGZ, POLB, POLD1, POLD4, POLDIP3, POLE, POLE3, POLG, POLG-DT, POLG2, POLQ, POLR1A, POLR1G, POLR1H, POLR1HASP, POLR2B, POLR2D, POLR2E, POLR2I,
POLR2J3-UPK3BL2, POLR2J4, POLR3C, POLR3G, POLR3K, POM121, POMP, POMT2, POP1, POP7, POPDC1, POPDC1-AS1, POU2F2, POU6F1, PPA2, PPAN, PPARG, PPARGC1B, PPAT, PPFIA1, PPFIBP2, PPHLN1, PPIA, PPIL3, PPIL6,
PPIP5K2, PPM1A, PPM1F, PPM1G, PPM1K, PPM1K-DT, PPM1N, PPOX, PPP1CA, PPP1CB, PPP1R10, PPP1R11, PPP1R12A-AS1, PPP1R13L, PPP1R14B, PPP1R14B-AS1, PPP1R15A, PPP1R16A, PPP1R18, PPP1R35, PPP1R35-AS1, PPP1R37, PPP1R3E, PPP1R8, PPP1R9B,
PPP2CA, PPP2R2A, PPP2R3B, PPP2R5B, PPP2R5C, PPP2R5CP, PPP3CA, PPP3CA-DT, PPP3CB-AS1, PPP3R1, PPP4C, PPP4R2, PPP4R3A, PPP4R3B, PPP4R3B-DT, PPP6C, PPP6R1, PPTC7, PRANCR, PRC1, PRCC, PRDM10, PRDM10-DT, PRDM2, PRDX3,
PRDX5, PREB, PRELID1, PRELID3B, PRELID3BP5, PREP, PRIM1, PRIM2, PRKAA1, PRKAB1, PRKAB1-AS1, PRKAB2, PRKAG1, PRKAG2, PRKAR2B, PRKCA, PRKCZ, PRKD2, PRKD3, PRKD3-DT, PRKDC, PRMT1, PRMT2, PRMT3, PRMT5,
PRMT5-DT, PRNP, PRPF3, PRPF31, PRPF38A, PRPF40A, PRPSAP1, PRR11, PRR12, PRR13, PRR14, PRR14L, PRR3, PRR7, PRRC2A, PRRC2C, PRRG4, PRRT2, PRSS12, PRSS57, PRTN3, PRXL2B, PSCA, PSD, PSD4,
PSENEN, PSIP1, PSMA1, PSMA3-AS1, PSMA5, PSMA7, PSMB1, PSMB10, PSMB4, PSMB8, PSMB8-AS1, PSMB9, PSMC2, PSMC3, PSMC3IP, PSMC4, PSMC5, PSMD12, PSMD13, PSMD5, PSMD7, PSMD7-DT, PSME1, PSME2, PSME3IP1,
PSMG1, PSMG2, PSMG3, PSMG3-AS1, PSMG4, PSTK, PSTPIP2, PTBP1, PTBP2, PTBP3, PTCD2, PTCD3, PTCH1, PTDSS2, PTEN, PTENP1, PTENP1-AS, PTGER4, PTGES3, PTGR3, PTK2B, PTK6, PTMA, PTMS, PTOV1,
PTOV1-AS1, PTP4A2, PTPA, PTPN11, PTPN12, PTPN13, PTPN2, PTPN23, PTPN23-DT, PTPN6, PTPN7, PTPN9, PTRH2, PTRHD1, PTTG1, PTTG1IP, PUF60, PUM2, PURA, PURB, PUS10, PUS7, PWP1, PWWP2B, PXK,
PXMP2, PXN-AS1, PXT1, PYCR2, PYGL, PYGO2, PYM1, PYURF, QKI, QPCTL, QRICH1, QSER1, QSOX1, R3HDM2-DT, R3HDM4, RAB10, RAB11A, RAB11B, RAB11B-AS1, RAB11FIP1, RAB13, RAB18, RAB1A, RAB20, RAB21,
RAB24, RAB26, RAB27A, RAB2A, RAB30, RAB34, RAB39A, RAB3GAP2, RAB40C, RAB4B, RAB5A, RAB5B, RAB5IF, RAB6A, RAB7A, RAB7B, RAB8A, RABEP2, RABGAP1L, RABGAP1L-DT, RABGEF1, RABGGTA, RABGGTB, RAC3, RACK1,
RAD1, RAD17, RAD21, RAD21-AS1, RAD23A, RAD50, RAD51, RAD51-AS1, RAD52, RAD54L, RAD9B, RAET1E-AS1, RAI1, RALA, RALBP1, RALGDS, RAN, RANBP1, RANBP10, RANBP3, RANBP3-DT, RANBP9, RAP2A, RAP2B, RAPGEF6,
RARG, RASA2, RASAL2, RASAL2-AS1, RASD1, RASGRP2, RASL10B, RASSF1, RASSF3, RASSF3-AS1, RASSF4, RASSF5, RASSF7, RB1, RB1-DT, RBBP4, RBFA, RBM10, RBM12B, RBM12B-AS1, RBM14, RBM15-AS1, RBM17, RBM18, RBM26,
RBM26-AS1, RBM3, RBM33, RBM33-DT, RBM38, RBM39, RBM4, RBM48, RBM5, RBM6, RBM8A, RBMS1, RBMS2, RBMX, RBMXL1, RBPJ, RBX1, RC3H1, RC3H1-DT, RCC1, RCC2, RCCD1, RCE1, RCL1, RCOR1,
RCOR3, RCSD1, RDH13, RECQL4, RECQL5, REEP3, REEP4, REEP5, REEP6, REL, REL-DT, RELA, RELL2, RELT, REPIN1, RESF1, REST, RETREG2, REV3L, REX1BD, REXO1, REXO5, RFC2, RFC4, RFFL,
RFWD3, RFX1, RFX2, RFX3, RFX5, RFX5-AS1, RFX7, RFX8, RFXANK, RGL1, RGL2, RGS10, RGS16, RGS2, RGS5, RGS9BP, RHBDD3, RHEB, RHOA, RHOBTB3, RHOF, RHOG, RIC1, RIC8A, RICTOR,
RIDA, RIN1, RING1, RIOK1, RIPK1, RIPK2, RIT1, RITA1, RMDN2, RMI1, RMND5A, RMND5B, RMRP, RN7SKP175, RN7SL1, RN7SL2, RN7SL473P, RN7SL521P, RNA5S12, RNA5S6, RNA5SP155, RNA5SP283, RNASE2, RNASEH1, RNASEH1-DT,
RNASEH2B, RNASEK, RNASEK-C17orf49, RNASEL, RNASET2, RNF10, RNF103-CHMP3, RNF111, RNF113A, RNF115, RNF123, RNF126, RNF135, RNF139, RNF139-DT, RNF166, RNF167, RNF168, RNF170, RNF187, RNF19A, RNF216P1, RNF225, RNF24, RNF31,
RNF34, RNF38, RNF4, RNF41, RNF44, RNF6, RNF7, RNFT2, RNGTT, RNH1, RNPC3-DT, RNPEP, RNPS1, RNU1-5P, RNU12, RNU4-1, RNU4-2, RNU5E-6P, RNU6-1, RNU6-1016P, RNU6-1309P, RNU6-2, RNU6-513P, RNU6-92P, RNU6-975P,
RNU6ATAC, RNU7-1, RNU7-140P, RNVU1-14, RNVU1-15, RNVU1-21, RNVU1-6, RO60, ROCK1, ROCK1P1, ROGDI, RORA-AS1, RP9, RPAIN, RPAP2, RPAP3, RPF2, RPH3AL, RPH3AL-AS1, RPL10, RPL10A, RPL11, RPL12, RPL13, RPL13A,
RPL13P5, RPL14, RPL15, RPL17, RPL18, RPL18A, RPL19, RPL21, RPL22, RPL23A, RPL23AP79, RPL24, RPL26, RPL27, RPL27A, RPL28, RPL3, RPL30, RPL31, RPL34, RPL34-DT, RPL35A, RPL36, RPL36A, RPL36AL,
RPL37, RPL37A, RPL37A-DT, RPL38, RPL4, RPL41, RPL5, RPL6, RPL7, RPL7A, RPL7L1, RPL8, RPL9, RPLP0, RPLP1, RPLP2, RPN1, RPN2, RPP25L, RPRD1A, RPRD2, RPS10, RPS11, RPS12, RPS13,
RPS15A, RPS15AP11, RPS16, RPS19, RPS20, RPS21, RPS21-DT, RPS24, RPS25, RPS27, RPS27L, RPS29, RPS2P32, RPS3, RPS4X, RPS4XP16, RPS5, RPS6KA1, RPS6KB1, RPS7, RPS8, RPSA, RPSAP31, RPTOR, RRAS,
RRBP1, RRM2, RRM2B, RRP1, RRP12, RRP7A, RRP8, RSAD1, RSBN1, RSBN1L, RSL1D1, RSL24D1, RSPH3, RSPH6A, RSRC1, RSRC2, RSRP1, RTCA, RTEL1, RTEL1-TNFRSF6B, RTN2, RTN4, RTN4IP1, RUFY1, RUFY2,
RUNX2, RUSC1, RUVBL2, RWDD2A, RWDD2B, RWDD4, RXRB, S100A10, S100A11, S100PBP, S1PR2, SAC3D1, SACK1E, SACM1L, SAFB, SAFB2, SAMD10, SAMD11, SAMD13, SAMD4B, SAMD8, SAMM50, SAP130, SAP18, SAP30BP,
SAPCD1, SAR1A, SARAF, SARS2, SATB1, SATB2, SATB2-AS1, SAYSD1, SBDS, SBDSP1, SBK1, SBNO1-AS1, SCAANT1, SCAF1, SCAF11, SCAF8, SCAMP4, SCARB1, SCARNA12, SCARNA13, SCARNA16, SCD, SCFD2, SCHIP1, SCLT1,
SCMH1, SCMH1-DT, SCO2, SCRIB, SDCBP2, SDCCAG8, SDE2, SDF2, SDF4, SDHA, SDHAF2, SDHAP1, SDHAP2, SDHB, SDHD, SEC14L1, SEC14L2, SEC22A, SEC24A, SEC61A1, SEC61B, SEC63, SECISBP2, SEH1L, SELENOF,
SELENOH, SELPLG, SEMA3A, SEMA4C, SEMA6C, SEMA7A, SENP3, SENP6, SENP8, SEPHS1, SEPSECS, SEPTIN11, SEPTIN2, SEPTIN5, SEPTIN7, SEPTIN7-DT, SEPTIN9, SERBP1, SERF2, SERHL2, SERINC5, SERP1, SERPINI1, SERTAD2, SERTAD3,
SERTAD3-AS1, SESN1, SET, SETD1A, SETD1B, SETD2, SETD4, SETD6, SETDB1, SETDB2, SF1, SF3A2, SF3A3, SF3B3, SF3B4, SFI1, SFMBT1, SFMBT2, SFPQ, SFR1, SFSWAP, SFT2D1, SFXN2, SFXN4, SGSM2,
SGSM3, SGTA, SGTB, SH2B1, SH2B2, SH2D6, SH3BGRL, SH3BP1, SH3BP5L, SH3GL1, SH3GLB2, SHANK1, SHARPIN, SHCBP1, SHISA8, SHKBP1, SHLD2, SHLD3, SHMT2, SHOC2, SHOX2, SIAH1, SIDT2, SIL1, SIN3A,
SINHCAF, SIRAL2, SIRPA, SIRT1, SIRT2, SIRT3, SIRT5, SIRT6, SIRT7, SIVA1, SIX5, SKA2, SKAP2, SKIC2, SKIC3, SKIDA1, SKIL, SKP1, SLBP, SLC12A2, SLC12A2-DT, SLC12A4, SLC12A5, SLC12A5-AS1, SLC15A4,
SLC16A1, SLC16A3, SLC16A6, SLC16A7, SLC19A1, SLC1A5, SLC20A1, SLC20A2, SLC22A15, SLC22A23, SLC22A4, SLC25A1, SLC25A11, SLC25A15, SLC25A19, SLC25A23, SLC25A25, SLC25A28, SLC25A3, SLC25A32, SLC25A37, SLC25A40, SLC25A42, SLC25A45, SLC25A5,
SLC25A5-AS1, SLC25A6, SLC27A1, SLC29A1, SLC2A1-DT, SLC2A3, SLC2A4RG, SLC30A1, SLC30A6, SLC30A6-DT, SLC30A7, SLC31A1, SLC33A1, SLC33A2, SLC35A3, SLC35A4, SLC35A5, SLC35B1, SLC35E1, SLC35E3, SLC35F2, SLC36A4, SLC38A1, SLC38A10, SLC38A2,
SLC38A4-AS1, SLC39A10, SLC39A13, SLC39A4, SLC39A7, SLC39A8, SLC39A9, SLC3A2, SLC43A1, SLC43A3, SLC49A4, SLC4A11, SLC50A1, SLC5A6, SLC60A2, SLC60A2-DT, SLC66A1, SLC66A2, SLC68A1, SLC75A1, SLC7A1, SLC7A11, SLC7A7, SLC9A1, SLC9A3-OT1,
SLC9B2, SLC9D1, SLCO3A1, SLCO4A1, SLF1, SLF2, SLFN11, SLIRP, SLIRP-OT1, SLK, SLU7, SLX4, SLX4IP, SMAD4, SMAD6, SMAP2, SMARCA4, SMARCAD1, SMARCAD1-DT, SMARCC2, SMARCD2, SMC2, SMC3, SMC4, SMG1,
SMG1P1, SMG5, SMG8, SMG9, SMIM10L1, SMIM13, SMIM14, SMIM14-DT, SMIM19, SMIM3, SMIM47, SMIM7, SMNDC1, SMPD2, SMPD3, SMPD4, SMTN, SMURF2, SNAP47, SNAPC2, SNAPC5, SND1, SNHG1, SNHG11, SNHG12,
SNHG16, SNHG17, SNHG20, SNHG25, SNHG26, SNHG29, SNHG3, SNHG33, SNHG5, SNHG7, SNIP1, SNORA1, SNORA10, SNORA13, SNORA14B, SNORA16A, SNORA17A, SNORA17B, SNORA18, SNORA19, SNORA21, SNORA22B, SNORA25, SNORA26, SNORA27,
SNORA31, SNORA33, SNORA38, SNORA3A, SNORA40, SNORA44, SNORA50C, SNORA51, SNORA52, SNORA6, SNORA63B, SNORA65, SNORA67, SNORA68, SNORA70, SNORA71D, SNORA8, SNORA81, SNORA84, SNORD100, SNORD101, SNORD102, SNORD104, SNORD105, SNORD12,
SNORD12B, SNORD12C, SNORD14A, SNORD14B, SNORD14C, SNORD14D, SNORD14E, SNORD18A, SNORD18C, SNORD1C, SNORD2, SNORD22, SNORD24, SNORD25, SNORD26, SNORD27, SNORD28, SNORD30, SNORD32A, SNORD33, SNORD34, SNORD35A, SNORD35B, SNORD36A, SNORD36B,
SNORD36C, SNORD37, SNORD38B, SNORD42A, SNORD45A, SNORD45B, SNORD45C, SNORD49A, SNORD4A, SNORD4B, SNORD5, SNORD50B, SNORD54, SNORD56, SNORD57, SNORD6, SNORD61, SNORD72, SNORD73A, SNORD73B, SNORD82, SNORD83A, SNORD84, SNORD86, SNORD88C,
SNORD93, SNORD96A, SNRNP25, SNRNP27, SNRNP35, SNRNP40, SNRNP48, SNRNP70, SNRPA, SNRPA1, SNRPA1-DT, SNRPC, SNRPD2, SNRPD3, SNRPE, SNRPG, SNTB1, SNTB2, SNU13, SNUPN, SNW1, SNX1, SNX10, SNX10-AS1, SNX14,
SNX16, SNX17, SNX18, SNX25, SNX27, SNX5, SNX8, SOAT1, SOCS4, SOCS5, SOD2, SON, SORBS3, SOS1, SOX12, SOX18, SOX6, SP1, SP3, SP4, SP9, SPACA6, SPAG4, SPAG5, SPAG7,
SPAG9, SPAST, SPCS1, SPCS3-AS1, SPDL1, SPEG, SPEN-AS1, SPG21, SPHK1, SPHK2, SPIN1, SPN, SPNS2, SPNS3, SPPL2A, SPPL2B, SPPL3, SPRED3, SPRING1, SPRTN, SPRY2, SPRYD7, SPSB3, SPTAN1, SPTLC1,
SQSTM1, SRA1, SRCAP, SRCAP-AS1, SRD5A1, SREBF1, SREK1, SRGAP2B, SRM, SRP72, SRPK1, SRRM1, SRRM2, SRRM2-AS1, SRRM5, SRRT, SRSF1, SRSF10, SRSF11, SRSF2, SRSF3, SRSF5, SRSF7, SS18, SS18L1,
SS18L2, SSB, SSBP1, SSBP4, SSH2, SSH3, SSR1, SSR2, SSU72, SSU72-AS1, SSX2IP, ST13, ST20, ST20-MTHFS, ST3GAL1, ST3GAL2, ST3GAL3, ST3GAL4, ST3GAL5, ST6GALNAC6, ST7-AS1, ST7-OT4, ST7L, STAG1, STAG1-DT,
STAG2, STAG3L3, STAG3L5P, STAM-DT, STAM2, STAP2, STAR, STARD10, STARD4-AS1, STARD6, STARD7, STAT1, STAT3, STAT4-AS1, STAT6, STAU2, STIL, STIMATE, STIMATE-MUSTN1, STING1, STIP1, STK10, STK11, STK24, STK32C,
STK4, STK4-DT, STMN1, STOML1, STRADA, STRN, STT3A, STT3A-AS1, STT3B, STUB1, STX10, STX16, STX16-NPEPL1, STX6, STXBP2, STXBP3, STXBP5L, STYX, STYXL1, SUB1, SUCO, SUDS3, SUGCT, SUGP1, SUGP2,
SUGT1, SUGT1-DT, SUGT1P3, SULT6B1, SUMF2, SUN2, SUOX, SUPT16H, SUPT3H, SUPT4H1, SUPT5H, SUPT6H, SUPV3L1, SURF1, SURF2, SURF6, SUSD6, SUV39H2, SUZ12, SWSAP1, SWT1, SYCE2, SYDE2, SYF2, SYMPK,
SYNE3-AS1, SYNGAP1, SYNGR4, SYNJ1, SYNPO, SYNRG, SYP, SYT11, SYTL1, SYVN1, TAB1, TAB2, TACC1, TACC3, TACO1, TADA2A, TADA3, TAF10, TAF12, TAF15, TAF1B, TAF1D, TAF4, TAF5L, TAF8,
TAF9, TAFA2, TAFAZZIN, TAGLN2, TALDO1, TANK, TAOK1, TAOK2, TAOK3, TAP1, TAPBP, TAPBPL, TAPT1, TARBP2, TARDBP, TAS1R1, TAS1R3, TASOR2, TATDN1P1, TATDN3, TAX1BP1, TAX1BP3, TBC1D10B, TBC1D13, TBC1D14,
TBC1D16, TBC1D19, TBC1D22A, TBC1D24, TBC1D30, TBCB, TBCC, TBCCD1, TBCD, TBCK, TBK1, TBKBP1, TBL1XR1, TBL3, TBX6, TCEA1, TCEA2, TCEANC2, TCERG1, TCF12, TCF19, TCF25, TCF3, TCF7L2, TCIRG1,
TCP1, TCP11L2, TCTA, TCTN3, TDP1, TDRD3, TDRD7, TEAD3, TEDC1, TEDC2-AS1, TELO2, TENT2, TENT4A, TENT5A, TERF2, TES, TESC, TET2, TET3, TEX261, TEX264, TEX9, TFAP2A, TFCP2, TFDP1,
TFE3, TFEB, TFG, TGFB2, TGFBR1, TGFBR2, TGIF1, TGIF2, TGIF2-RAB5IF, THADA, THAP1, THAP2, THAP3, THAP4, THAP6, THAP7, THAP8, THBD, THBS3, THOC1, THOC6, THOC7, THOP1, THUMPD1, THUMPD2,
TIAL1, TIFA, TIFAB, TIGAR, TIGD1, TIGD5, TIGD6, TIMM10B, TIMM13, TIMM17A, TIMM21, TIMM44, TIMM50, TIMM8A, TIMM8B, TIMM9, TIMMDC1, TINF2, TIPARP, TIPE1, TIPIN, TK1, TK2, TKFC, TLCD1,
TLDC2, TLE4, TLE5, TLK1, TLK2, TLN2, TM2D3, TM7SF2, TM9SF3, TMBIM4, TMBIM6, TMC6, TMCO1, TMED1, TMED10, TMED2, TMED3, TMED5, TMED6, TMED9, TMEM105, TMEM116, TMEM117, TMEM127, TMEM129,
TMEM131, TMEM131L, TMEM134, TMEM138, TMEM141, TMEM143, TMEM147, TMEM147-AS1, TMEM14C, TMEM150A, TMEM161B, TMEM161B-DT, TMEM167B, TMEM167B-DT, TMEM170B, TMEM175, TMEM179B, TMEM18, TMEM183A, TMEM186, TMEM198B, TMEM230, TMEM240, TMEM250, TMEM254,
TMEM258, TMEM259, TMEM268, TMEM33, TMEM43, TMEM50B, TMEM59, TMEM60, TMEM69, TMEM70, TMEM72-AS1, TMEM79, TMEM87A, TMEM87B, TMEM91, TMPO, TMPO-AS1, TMPOP2, TMPPE, TMPRSS9, TMSB4X, TMTC4, TMUB2, TMX2, TMX2-CTNND1,
TMX3, TNFAIP3, TNFRSF10A, TNFRSF10A-DT, TNFRSF12A, TNFRSF14, TNFRSF1A, TNFSF13, TNKS, TNKS2-DT, TNPO1, TNPO2, TNPO3, TNRC6A, TNRC6B, TNRC6C, TOB1, TOB1-AS1, TOB2, TOGARAM1, TOMM22, TOMM40, TONSL, TOPBP1, TOR1AIP1,
TOX, TOX-DT, TP53BP2, TP53I11, TP53I13, TP53INP2, TP73, TPCN1, TPD52L2, TPGS1, TPGS2, TPI1, TPI1P2, TPM3, TPM4, TPMT, TPP1, TPP2, TPRA1, TPRG1L, TPT1, TRA2B, TRABD, TRAF2, TRAF3IP2-AS1,
TRAF4, TRAF7, TRAK1, TRAM2, TRAM2-AS1, TRAPPC11, TRAPPC12, TRAPPC13, TRAPPC14, TRAPPC2L, TRAPPC3, TRAPPC4, TRAPPC5, TRAPPC6B, TRERF1, TRHDE, TRIAP1, TRIB1, TRIM11, TRIM13, TRIM21, TRIM23, TRIM24, TRIM25, TRIM26,
TRIM27, TRIM28, TRIM33, TRIM35, TRIM36, TRIM41, TRIM46, TRIM52, TRIM65, TRIM69, TRIM8, TRIOBP, TRIP11, TRIP12, TRIP4, TRIP6, TRIT1, TRMT1, TRMT10A, TRMT10C, TRMT112, TRMT2A, TRMT44, TRMT6, TRMU,
TRNT1, TRPM2, TRPM7, TRPT1, TRUB2, TSACC, TSC22D4, TSEN34, TSEN54, TSFM, TSGA10, TSLIG1, TSLIG3C, TSN, TSNAX, TSNAX-DT, TSNAXIP1, TSPAN10, TSPAN32, TSPO, TSPOAP1, TSPOAP1-AS1, TSPYL2, TSPYL4, TSR1,
TSSC4, TSSK6, TSTD2, TSTD3, TTBK2, TTC1, TTC14, TTC14-DT, TTC19, TTC28, TTC28-AS1, TTC3, TTC32, TTC33, TTC39C, TTC39C-AS1, TTC41P, TTC6, TTC7A, TTC9C, TTL, TTLL3, TTPAL, TTTY14, TTYH1,
TTYH3, TUBA1B, TUBA8, TUBB, TUBB2A, TUBB4B, TUBB6, TUBD1, TUBGCP3, TUBGCP4, TUBGCP6, TUFM, TUG1, TUSC2, TUT4, TUT7, TWF1, TWF2-DT, TWNK, TXLNA, TXN2, TXNDC12, TXNDC17, TXNDC9, TXNIP,
TXNRD1, TXNRD2, TYMP, TYMS, TYSND1, TYW1, TYW1B, TYW5, TZMP1, U2AF1L4, U2AF2, U2SURP-AS1, U47924.2, UBA1, UBA2, UBA3, UBA52, UBA6, UBA6-DT, UBALD1, UBAP1, UBAP2L, UBB, UBC, UBE2A,
UBE2B, UBE2D2, UBE2D3, UBE2D4, UBE2E1, UBE2I, UBE2J2, UBE2L3, UBE2N, UBE2Q1, UBE3A, UBE3C, UBL4A, UBL7, UBL7-DT, UBN1, UBN2, UBOX5, UBP1, UBQLN1, UBQLN1-AS1, UBQLN4, UBR2, UBR4, UBR7,
UBTD1, UBTF, UBXN1, UBXN2A, UBXN4, UCHL3, UCHL5, UCP2, UFC1, UFD1-AS1, UGCG, UGDH, UGDH-AS1, UGGT1, UGP2, UHRF1, UHRF2, ULK3, UNC45A, UNC79, UNC93B1, UNK, UNKL, UPF1, UPF2,
UPP1, UQCC3, UQCC6, UQCRB, UQCRB-AS1, UQCRC2, UQCRFS1-DT, UQCRH, URB1, URGCP, URGCP-MRPS24, UROS, USE1, USF1, USP10, USP11, USP12, USP13, USP15, USP20, USP21, USP22, USP24, USP25, USP31,
USP32, USP33, USP34, USP34-DT, USP39, USP4, USP40, USP42, USP45, USP46, USP46-DT, USP48, USP49, USP5, USP54, USP7, USP9X, USPL1, UST, UTP15, UTP18, UTP6, UTRN, VAMP2, VAMP8,
VAPA, VARS1, VAV1, VAV3, VCL, VCP, VCPKMT, VDAC1, VDAC2, VDAC3, VEGFA, VEZT, VGLL4, VILL, VIM, VIPAS39, VIRMA, VIRMA-DT, VKORC1, VMA12, VMA21, VMA22, VMP1, VOPP1, VPS13A-AS1,
VPS25, VPS26B, VPS28, VPS29, VPS33A, VPS33B, VPS33B-DT, VPS36, VPS37A, VPS45, VPS4B, VPS51, VPS9D1, VPS9D1-AS1, VSIG10, VTA1, VTI1A, VTRNA1-1, VWA7, WAC, WAPL, WAPL-DT, WARS1, WASF1, WASH3P,
WASHC5, WBP1, WBP2, WBP4, WDFY1, WDFY2, WDFY3, WDFY3-AS2, WDHD1, WDPCP, WDR1, WDR25, WDR26, WDR33, WDR36, WDR37, WDR4, WDR41, WDR43, WDR46, WDR49, WDR53, WDR55, WDR59, WDR5B,
WDR6, WDR62, WDR73, WDR74, WDR77, WDR81, WDR83, WDR83OS, WEE1, WEE2-AS1, WFIKKN1, WHR1, WIPF1, WIPF2, WNK1, WNT10A, WNT10B, WNT2B, WNT5B, WRAP53, WT1-AS, WTAP, WWC2, WWC2-AS2, XAB2,
XBP1, XIAP, XK, XPC, XPNPEP3, XPO1, XPO4, XPO6, XPO7, XPOT, XRCC5, XRCC6, XRN1, XRRA1, YAF2, YBEY, YBX1, YBX3, YEATS2, YEATS4, YES1, YIPF3, YIPF4, YIPF7, YJU2B,
YME1L1, YPEL5, YTHDC1, YTHDF1, YTHDF2, YTHDF3, YWHAB, YWHAE, YWHAQ, YWHAZ, YY1, YY1AP1, Y_RNA, Z93241.1, Z93930.2, Z94721.1, ZACN, ZAR1L, ZBED1, ZBED11, ZBED4, ZBED5, ZBED5-AS1, ZBED6, ZBED8L,
ZBTB11, ZBTB11-AS1, ZBTB12, ZBTB14, ZBTB22, ZBTB25, ZBTB26, ZBTB3, ZBTB33, ZBTB35, ZBTB37, ZBTB4, ZBTB43, ZBTB44, ZBTB44-DT, ZBTB45, ZBTB5, ZBTB7A, ZBTB9, ZC3H10, ZC3H11A, ZC3H12A, ZC3H12C, ZC3H13, ZC3H15,
ZC3H18, ZC3H3, ZC3H4, ZC3H6, ZC3H7B, ZCCHC17, ZCCHC2, ZCCHC7, ZCCHC8, ZCCHC9, ZCRB1, ZCWPW1, ZCWPW2, ZDHHC12, ZDHHC16, ZDHHC17, ZDHHC2, ZDHHC20, ZDHHC4, ZEB2, ZEB2-AS1, ZFAND2B, ZFAND5, ZFAND6, ZFAS1,
ZFAT, ZFC3H1, ZFP62, ZFP69B, ZFPM1, ZFR, ZFTRAF1, ZFX, ZFX-AS1, ZFY, ZGPAT, ZGRF1, ZHX1, ZHX1-C8orf76, ZHX3, ZIC2, ZKSCAN1, ZKSCAN3, ZKSCAN8, ZMAT2, ZMIZ1-AS1, ZMIZ2, ZMPSTE24, ZMYM2, ZMYM4,
ZMYM5, ZMYND8, ZNF10, ZNF134, ZNF140, ZNF143, ZNF143-AS1, ZNF160, ZNF165, ZNF169, ZNF174, ZNF18, ZNF184, ZNF189, ZNF213, ZNF213-AS1, ZNF217, ZNF22-AS1, ZNF230, ZNF230-DT, ZNF236, ZNF236-DT, ZNF250, ZNF251, ZNF26,
ZNF260, ZNF263, ZNF267, ZNF274, ZNF276, ZNF280D, ZNF282, ZNF286A, ZNF292, ZNF296, ZNF318, ZNF333, ZNF33A, ZNF34, ZNF341-AS1, ZNF345, ZNF354A, ZNF362, ZNF367, ZNF383, ZNF384, ZNF385A, ZNF394, ZNF395, ZNF398,
ZNF407, ZNF408, ZNF410, ZNF414, ZNF420, ZNF425, ZNF429, ZNF433-AS1, ZNF436, ZNF436-AS1, ZNF438, ZNF443, ZNF445, ZNF446, ZNF451, ZNF460, ZNF460-AS1, ZNF480, ZNF497, ZNF503, ZNF503-AS2, ZNF511, ZNF511-PRAP1, ZNF513, ZNF516,
ZNF516-AS1, ZNF517, ZNF518A, ZNF521, ZNF524, ZNF526, ZNF527, ZNF529, ZNF532, ZNF536, ZNF548, ZNF555, ZNF557, ZNF558, ZNF561-AS1, ZNF564, ZNF565, ZNF566, ZNF566-AS1, ZNF569, ZNF570, ZNF574, ZNF575, ZNF576, ZNF580,
ZNF581, ZNF584, ZNF585B, ZNF594, ZNF594-DT, ZNF597, ZNF598, ZNF624, ZNF639, ZNF641, ZNF646, ZNF652, ZNF652-AS1, ZNF653, ZNF654, ZNF655, ZNF664, ZNF668, ZNF670-ZNF695, ZNF672, ZNF680, ZNF687, ZNF687-AS1, ZNF689, ZNF692,
ZNF692-DT, ZNF696, ZNF7, ZNF706, ZNF710, ZNF763, ZNF768, ZNF775, ZNF780A, ZNF783, ZNF784, ZNF785, ZNF786, ZNF787, ZNF789, ZNF790, ZNF800, ZNF821, ZNF837, ZNF84-DT, ZNF850-DT, ZNF875, ZNF888, ZNF92, ZNFX1,
ZNHIT1, ZNRF2, ZPR1, ZRANB2, ZRANB2-DT, ZRANB3, ZSCAN16-AS1, ZSCAN29, ZSCAN31, ZSCAN5A, ZSCAN5A-AS1, ZSWIM4, ZSWIM6, ZSWIM7, ZSWIM9, ZWILCH, ZXDC

Factor: DOT1L (DOT1 like histone lysine methyltransferase)
